CAL78 BONE
Homo sapiens, Enrichr library Cancer Cell Line Encyclopedia

Set type: genes highly expressed in a cancer cell line relative to other lines
Resource: https://portals.broadinstitute.org/ccle/home

Genes (68):
- ABCC9 (ATP binding cassette subfamily C member 9)
- ADAMTS5 (ADAM metallopeptidase with thrombospondin type 1 motif 5)
- AJAP1 (adherens junctions associated protein 1)
- ANGPTL2 (angiopoietin like 2)
- ASAP3 (ArfGAP with SH3 domain, ankyrin repeat and PH domain 3)
- ATOH8 (atonal bHLH transcription factor 8)
- C5orf46 (chromosome 5 open reading frame 46)
- CCNQ (cyclin Q)
- CDC42 (cell division cycle 42)
- CNTN3 (contactin 3)
- COX7A1 (cytochrome c oxidase subunit 7A1)
- CPA3 (carboxypeptidase A3)
- CXCL12 (C-X-C motif chemokine ligand 12)
- DCN (decorin)
- DNAH11 (dynein axonemal heavy chain 11)
- ELMOD3 (ELMO domain containing 3)
- EPHA5 (EPH receptor A5)
- ETFBKMT (electron transfer flavoprotein subunit beta lysine methyltransferase)
- EYA2 (EYA transcriptional coactivator and phosphatase 2)
- FAM50A (family with sequence similarity 50 member A)
- FGF7 (fibroblast growth factor 7)
- FIBIN (fin bud initiation factor homolog)
- FRMPD4 (FERM and PDZ domain containing 4)
- GABRA3 (gamma-aminobutyric acid type A receptor subunit alpha3)
- GABRQ (gamma-aminobutyric acid type A receptor subunit theta)
- GALNT15 (polypeptide N-acetylgalactosaminyltransferase 15)
- GDI1 (GDP dissociation inhibitor 1)
- GLIS1 (GLIS family zinc finger 1)
- GOLT1B (golgi transport 1B)
- GPR107 (G protein-coupled receptor 107)
- HAS1 (hyaluronan synthase 1)
- ITGA11 (integrin subunit alpha 11)
- KLF17 (KLF transcription factor 17)
- LDB2 (LIM domain binding 2)
- LINC00619 (long independently transcribed non-coding RNA 619)
- LINC00626 (long independently transcribed non-coding RNA 626)
- LOC100506731
- LOC100507226
- LOC100507516
- LOC152742
- LOC283867
- LOC541472
- LRRC15 (leucine rich repeat containing 15)
- MECP2 (methyl-CpG binding protein 2)
- MEOX2 (mesenchyme homeobox 2)
- MOB2 (MOB kinase activator 2)
- MOK (MOK protein kinase)
- MYOCD (myocardin)
- NAPG (NSF attachment protein gamma)
- NEGR1 (neuronal growth regulator 1)
- PIEZO2 (piezo type mechanosensitive ion channel component 2)
- PLXNA3 (plexin A3)
- PTGFR (prostaglandin F receptor)
- PTPN21 (protein tyrosine phosphatase non-receptor type 21)
- RYR1 (ryanodine receptor 1)
- SLC10A3 (solute carrier family 10 member 3)
- SLC67A1-AS (SLC67A1 antisense RNA)
- SPINK6 (serine peptidase inhibitor Kazal type 6)
- SSX1 (SSX family member 1)
- ST6GAL2 (ST6 beta-galactoside alpha-2,6-sialyltransferase 2)
- STGC3
- TBX15 (T-box transcription factor 15)
- TOLLIP (toll interacting protein)
- TOR1B (torsin family 1 member B)
- UBL4A (ubiquitin like 4A)
- ZFYVE28 (zinc finger FYVE-type containing 28)
- ZMAT4 (zinc finger matrin-type 4)
- ZNF275 (zinc finger protein 275)
